neural crest cell migration
Bos taurus, Gene Ontology annotations

The characteristic movement of cells from the dorsal ridge of the neural tube to a variety of locations in a vertebrate embryo.

Identifier: GO:0001755
Parent terms: is a mesenchymal cell migration; part of neural crest cell development
Child terms with annotated genes: cardiac neural crest cell migration involved in outflow tract morphogenesis (2); trunk neural crest cell migration (1); neural crest cell migration involved in autonomic nervous system development (4)
Aspect: biological process
Evidence codes: IBA biological aspect of ancestor; IEA electronic annotation; ISS sequence or structural similarity

Genes annotated directly (9):
- ACVR1 (activin A receptor type 1): involved in, ISS
- FN1 (fibronectin 1): involved in, IEA
- HTR2B (5-hydroxytryptamine receptor 2B): involved in, IEA
- NRP1 (neuropilin 1): involved in, IBA
- NRP2 (neuropilin 2): involved in, ISS
- PHACTR4 (phosphatase and actin regulator 4): involved in, ISS; IBA
- SEMA3C (semaphorin 3C): involved in, IBA
- SOX10 (SRY-box transcription factor 10): involved in, IBA; IEA
- SOX8 (SRY-box transcription factor 8): involved in, IEA

Further genes annotated to more specific terms (4):
EDN1 SEMA3A EDNRA PHOX2B
